microRNA set: eukaryotic initiation factor eIF2 binding (GO:0071074)
Species: Mus musculus
Database: miEAA, GO Annotations indirect mature

microRNAs (3):
- mmu-let-7b-5p
- mmu-miR-217-5p
- mmu-miR-324-3p
